Gene set: transcription initiation at RNA polymerase I promoter
Species: Homo sapiens
Database: Harmonizome dataset GO Biological Process Annotations 2023
Description: Any process involved in the assembly of the RNA polymerase I preinitiation complex (PIC) at an RNA polymerase I promoter region of a DNA template, resulting in the subsequent synthesis of RNA from that promoter. The initiation phase includes PIC assembly and the formation of the first few bonds in the RNA chain, including abortive initiation, which occurs when the first few nucleotides are repeatedly synthesized and then released. Promoter clearance, or release, is the transition between the initiation and elongation phases of transcription. (Gene Ontology, GO_0006361)
Link: http://amigo.geneontology.org/amigo/term/GO_0006361
Set type: biological process
Association: gene-biological process associations from curated gene annotations
Measurement: association by literature curation

Genes (8):
CAVIN1 POLR1E RRN3 RRN3P2 TAF1 TAF1B TAF1C UBTF
